Term: progressive bulbar palsy
Species: Homo sapiens
Database: DISEASES (Jensen lab), knowledge channel; confidence from 1 to 5
Description: A motor neuron disease marked by progressive weakness of the muscles innervated by cranial nerves of the lower brain stem. Clinical manifestations include dysarthria, dysphagia, facial weakness, tongue weakness, and fasciculations of the tongue and facial muscles. The adult form of the disease is marked initially by bulbar weakness which progresses to involve motor neurons throughout the neuroaxis. Eventually this condition may become indistinguishable from AMYOTROPHIC LATERAL SCLEROSIS. Fazio-Londe syndrome is an inherited form of this illness which occurs in children and young adults. (Adams et al., Principles of Neurology, 6th ed, p1091; Brain 1992 Dec;115(Pt 6):1889-1900)
Identifier: DOID:681
Synonyms: bulbar palsies; Bulbar Palsy; bulbar paralyses; Bulbar Paralysis; progressive bulbar palsies
Parent terms: is a motor neuron disease
Child terms with annotated genes: Fazio-Londe disease (2)

Genes annotated directly (2):
- SLC52A2 (solute carrier family 52 member 2): confidence 5, MedlinePlus
- SLC52A3 (solute carrier family 52 member 3): confidence 5, MedlinePlus
